Organism: Mus musculus
Source: miEAA, miRTarBase mature

microRNAs (8):
mmu-miR-804, mmu-miR-344d-3p, mmu-miR-344e-3p, mmu-miR-3089-5p, mmu-miR-142a-3p, mmu-miR-410-3p, mmu-miR-1195, mmu-miR-3112-5p

microRNA set: Olr1
